Organism: Sus scrofa
Source: Gene Ontology annotations
Aspect: biological process
Evidence codes: IBA biological aspect of ancestor; IEA electronic annotation; ISS sequence or structural similarity

Genes annotated directly (7):
- RHCG (Rh family C glycoprotein): involved in, IEA; IBA; ISS
- AQP1 (aquaporin 1): involved in, IEA; ISS
- SLC12A2 (solute carrier family 12 member 2): involved in, IEA
- RHAG (Rh associated glycoprotein): involved in, IEA; IBA
- AQP8 (aquaporin 8): involved in, IEA
- RHBG (Rh family B glycoprotein): involved in, IEA; ISS
- RHCE (Rh blood group CcEe antigens): involved in, IEA

GO term: ammonium transmembrane transport
The process in which ammonium is transported across a membrane. Ammonium is the cation NH4+.
Identifier: GO:0072488
Synonyms: ammonium membrane transport
Parent terms: is a transmembrane transport; is a nitrogen compound transport
